Relations of Homo sapiens ADAMTS17 in MSigDB transcription factor motif sets, through Pathway Commons

ADAMTS17 has its expression controlled by ATP12A; HOXA4; LHX3; MAX; MIF; MYC; MYCN; TCF3; VSX1; ZNF384.